Gene list: H3K9me3 CD4+ CD25- CD45RA+ Naive Primary Cells
Species: Homo sapiens
Database: Enrichr library Epigenomics Roadmap HM ChIP-seq
Set type: genes marked by a histone modification in a cell type, from ChIP-seq
Resource: http://www.roadmapepigenomics.org/

Genes (27):
- TTC23 (tetratricopeptide repeat domain 23)
- TJP1 (tight junction protein 1)
- AKR1D1 (aldo-keto reductase family 1 member D1)
- PCDHB3 (protocadherin beta 3)
- PCDHGB2 (protocadherin gamma subfamily B, 2)
- SNX16 (sorting nexin 16)
- MIR216A (microRNA 216a)
- PCDHGB6 (protocadherin gamma subfamily B, 6)
- NOS3 (nitric oxide synthase 3)
- MIR339 (microRNA 339)
- OR4C15 (olfactory receptor family 4 subfamily C member 15)
- RANBP17 (RAN binding protein 17)
- PCDHA2 (protocadherin alpha 2)
- ZFP37 (ZFP37 zinc finger protein)
- OR10H4 (olfactory receptor family 10 subfamily H member 4)
- LRRC28 (leucine rich repeat containing 28)
- XIAP (X-linked inhibitor of apoptosis)
- BAAT (bile acid-CoA:amino acid N-acyltransferase)
- OR9G1 (olfactory receptor family 9 subfamily G member 1)
- BIRC8 (baculoviral IAP repeat containing 8)
- OR10H3 (olfactory receptor family 10 subfamily H member 3)
- NKAPL (NFKB activating protein like)
- ZIK1 (zinc finger protein interacting with K protein 1)
- ARHGAP39 (Rho GTPase activating protein 39)
- BSX (brain specific homeobox)
- RBM44 (RNA binding motif protein 44)
- ELFN1 (extracellular leucine rich repeat and fibronectin type III domain containing 1)
